Organism: Rattus norvegicus
Source: miEAA, GO Annotations indirect mature

microRNAs (1):
rno-miR-125b-5p

microRNA set: vitamin D metabolic process (GO:0042359)
